R-(–)-Flecainide
Homo sapiens, Probes & Drugs

Targets (8):
- CYP2D6 (cytochrome P450 family 2 subfamily D member 6 (gene/pseudogene)): biochemical pActivity 5.0
- CYP2C9 (cytochrome P450 family 2 subfamily C member 9): biochemical pActivity 5.1
- LEF: biochemical pActivity 5.6
- TSHR (thyroid stimulating hormone receptor): biochemical pActivity 5.4
- CYP2C19 (cytochrome P450 family 2 subfamily C member 19): biochemical pActivity 5.5
- CYP3A4 (cytochrome P450 family 3 subfamily A member 4): biochemical pActivity 4.5
- CHRM1 (cholinergic receptor muscarinic 1): biochemical pActivity 6.68
- CYP1A2 (cytochrome P450 family 1 subfamily A member 2): biochemical pActivity 4.75
